GO term: ribonucleoprotein granule
Species: Homo sapiens
Database: Gene Ontology annotations
Description: A non-membranous macromolecular complex containing proteins and translationally silenced mRNAs. RNA granules contain proteins that control the localization, stability, and translation of their RNA cargo. Different types of RNA granules (RGs) exist, depending on the cell type and cellular conditions.
Identifier: GO:0035770
Synonyms: mRNP granule; RNP granule
Parent terms: is a intracellular membraneless organelle; is a supramolecular complex
Child terms with annotated genes: cytoplasmic ribonucleoprotein granule (249); nuclear ribonucleoprotein granule (469)
Aspect: cellular component
Further genes annotated only to more specific terms: 689
Evidence codes: IBA biological aspect of ancestor; IDA direct assay; IEA electronic annotation; ISS sequence or structural similarity

Genes annotated directly (13):
- DDX28 (DEAD-box helicase 28): located in, IDA PMID:25683715
- DHX30 (DExH-box helicase 30): located in, IDA PMID:25683715
- FASTKD2 (FASTK mitochondrial RNA regulator 2): is active in, IBA | located in, IDA PMID:25683715
- FASTKD5 (FASTK mitochondrial RNA regulator 5): is active in, IBA | located in, IDA PMID:25683715
- FXR1 (FMR1 autosomal homolog 1): located in, IEA
- GRSF1 (G-rich RNA sequence binding factor 1): located in, IDA PMID:25683715
- HNRNPL (heterogeneous nuclear ribonucleoprotein L): located in, IDA PMID:17289661
- RPUSD3 (RNA pseudouridine synthase D3): located in, IDA (part of mitochondrion) PMID:28082677
- RPUSD4 (RNA pseudouridine synthase D4): located in, IDA (part of mitochondrion) PMID:28082677
- TDRD7 (tudor domain containing 7): located in, IDA PMID:21436445
- TRUB2 (TruB pseudouridine synthase family member 2): located in, IDA (part of mitochondrion) PMID:28082677
- YTHDC2 (YTH N6-methyladenosine RNA binding protein C2): located in, ISS; IEA
- ZAR1 (zygote arrest 1): is active in, ISS (part of primary oocyte) PMID:36264786

Genes annotated directly: is active in, IBA (4):
FASTK, FASTKD1, FASTKD3, FASTKD4
